Organism: Homo sapiens
Source: miEAA, NPInter mature

microRNAs (56):
hsa-miR-10b-3p, hsa-miR-1207-3p, hsa-miR-125a-3p, hsa-miR-1275, hsa-miR-1294, hsa-miR-1299, hsa-miR-145-3p, hsa-miR-146a-3p, hsa-miR-146b-3p, hsa-miR-148a-3p, hsa-miR-149-3p, hsa-miR-155-3p, hsa-miR-182-3p, hsa-miR-1913, hsa-miR-193b-3p, hsa-miR-200b-3p, hsa-miR-200c-3p, hsa-miR-27a-3p, hsa-miR-27b-3p, hsa-miR-29a-3p, hsa-miR-29b-2-5p, hsa-miR-29c-3p, hsa-miR-3140-3p, hsa-miR-3144-3p, hsa-miR-3156-5p,
hsa-miR-3170, hsa-miR-3175, hsa-miR-3184-5p, hsa-miR-3199, hsa-miR-324-3p, hsa-miR-337-3p, hsa-miR-34a-3p, hsa-miR-34c-3p, hsa-miR-423-3p, hsa-miR-429, hsa-miR-4317, hsa-miR-4327, hsa-miR-4458, hsa-miR-449a, hsa-miR-449b-3p, hsa-miR-4500, hsa-miR-486-3p, hsa-miR-513a-3p, hsa-miR-548a-3p, hsa-miR-548e-3p, hsa-miR-548f-3p, hsa-miR-548x-3p, hsa-miR-569, hsa-miR-586, hsa-miR-615-3p,
hsa-miR-665, hsa-miR-770-5p, hsa-miR-875-3p, hsa-miR-92a-2-5p, hsa-miR-96-3p, hsa-miR-98-5p

microRNA set: ZFP36
